GO term: iron-sulfur cluster binding
Species: Candidozyma auris
Database: Gene Ontology annotations
Description: Binding to an iron-sulfur cluster, a combination of iron and sulfur atoms.
Identifier: GO:0051536
Synonyms: Fe/S binding; iron sulfur cluster binding; iron sulphur cluster binding; iron-sulphur cluster binding
Parent terms: is a metal cluster binding
Child terms with annotated genes: 2 iron, 2 sulfur cluster binding (13); 4 iron, 4 sulfur cluster binding (17)
Aspect: molecular function
Evidence codes: IEA electronic annotation

Genes annotated directly: enables, IEA (38):
CJI97_002741, CJI97_001994, B9J08_002201, B9J08_003713, B9J08_004753, CJI97_000706, CJI97_001669, CJI97_000615, CJI97_004156, CJI97_002545, B9J08_001863, B9J08_000613, B9J08_001224, B9J08_001641, CJI97_005181, B9J08_001322, B9J08_000419, CJI97_002573, CJI97_001377, B9J08_005097, B9J08_004088, CJI97_001581, CJI97_000904, CJI97_002813, B9J08_003326,
CJI97_001282, CJI97_003787, B9J08_001229, B9J08_002395, B9J08_001884, B9J08_004610, B9J08_001912, B9J08_002689, CJI97_001382, B9J08_001422, B9J08_000886, B9J08_002759, CJI97_001182

Further genes annotated to more specific terms (20):
CJI97_002417 CJI97_004998 B9J08_005505 B9J08_001756 B9J08_001702 CJI97_003535 B9J08_001297 B9J08_004914 B9J08_004781 B9J08_001143 B9J08_000747 CJI97_005587 CJI97_004671 CJI97_003194 CJI97_002364 B9J08_003122 B9J08_002450 CJI97_004699 B9J08_003461 B9J08_002026
